Gene set: DAG PE bd
Species: Homo sapiens
Database: Enrichr library Pfam InterPro Domains
Set type: genes whose proteins contain a domain or belong to a family
Resource: ftp://ftp.ebi.ac.uk/pub/databases/interpro/

Genes (57):
AKAP13 ARAF ARHGAP29 ARHGAP45 ARHGEF2 BRAF CDC42BPA CDC42BPB CDC42BPG CHN1 CHN2 CIT DEF8 DGKA DGKB DGKD DGKE DGKH DGKI DGKK DGKZ GMIP IPR002219 KSR1 KSR2
PDZD8 PRKCA PRKCB PRKCD PRKCE PRKCG PRKCH PRKCI PRKCQ PRKCZ PRKD1 PRKD2 PRKD3 RACGAP1 RAF1 RASGRP1 RASGRP2 RASGRP3 RASGRP4 RASSF1 RASSF5 ROCK1 ROCK2 STAC STAC2
STAC3 TNS2 UNC13B UNC13C VAV1 VAV2 VAV3
